Phenotype: ionic stress resistance: decreased (lithium chloride)
Species: Saccharomyces cerevisiae S288C
Database: Saccharomyces Genome Database phenotype annotations
Parent terms: is a ionic stress resistance: decreased

Genes whose perturbation gives this phenotype (6):
- PGM2 (phosphoglucomutase PGM2): null, classical genetics, YPGal (2%) PMID:15164360
- REF2 (RNA-processing protein REF2): null, classical genetics PMID:20028335
- MET22 (3'(2'),5'-bisphosphate nucleotidase): null, classical genetics, similar results seen fo 1 M NaCl PMID:20331428
- SHP1 (protein phosphatase regulator SHP1): null, classical genetics PMID:20028335
- YPI1 (type 1 protein phosphatase-activating protein YPI1): repressible, classical genetics PMID:22367039
- CAB3 (phosphopantothenoylcysteine decarboxylase complex subunit CAB3): overexpression, classical genetics PMID:19915539
